Organism: Mus musculus
Source: miEAA, GO Annotations indirect mature

microRNAs (38):
mmu-let-7b-5p, mmu-miR-101a-3p, mmu-miR-1187, mmu-miR-1188-5p, mmu-miR-1198-5p, mmu-miR-140-5p, mmu-miR-149-5p, mmu-miR-150-5p, mmu-miR-155-5p, mmu-miR-182-5p, mmu-miR-199a-3p, mmu-miR-214-3p, mmu-miR-297a-5p, mmu-miR-297b-5p, mmu-miR-297c-5p, mmu-miR-29b-1-5p, mmu-miR-30a-5p, mmu-miR-30b-5p, mmu-miR-30c-5p, mmu-miR-30d-5p, mmu-miR-30e-5p, mmu-miR-31-5p, mmu-miR-329-3p, mmu-miR-342-5p, mmu-miR-362-3p,
mmu-miR-384-5p, mmu-miR-466a-5p, mmu-miR-466d-5p, mmu-miR-466e-5p, mmu-miR-466i-3p, mmu-miR-466i-5p, mmu-miR-466k, mmu-miR-466l-5p, mmu-miR-466p-5p, mmu-miR-511-3p, mmu-miR-675-3p, mmu-miR-709, mmu-miR-876-3p

microRNA set: interleukin-18-mediated signaling pathway (GO:0035655)
